GO term: phospholipase A2 activator activity
Species: Mus musculus
Database: Gene Ontology annotations
Description: Binds to and increases the activity of the enzyme phospholipase A2.
Identifier: GO:0016005
Parent terms: is a phospholipase activator activity
Aspect: molecular function
Evidence codes: IDA direct assay; IEA electronic annotation; ISO sequence orthology; ISS sequence or structural similarity

Genes annotated directly (2):
- Plaa (phospholipase A2, activating protein): enables, IDA PMID:2052621; ISS; IEA; ISO
- Casp3 (caspase 3): enables, ISO; IEA
